Gpr35
Mus musculus, miEAA, miRTarBase mature

microRNAs (7):
mmu-miR-205-5p, mmu-miR-208a-5p, mmu-miR-219a-5p, mmu-miR-3086-5p, mmu-miR-592-5p, mmu-miR-669n, mmu-miR-712-5p
